Organism: Homo sapiens
Source: Enrichr library Rummagene signatures
Set type: gene sets mined from supplementary tables of open-access papers
Resource: https://rummagene.com/

Labelled up (298):
PRMT1, AKAP13, COBLL1, CDC73, SRI, EZH2, DHRS3, ATP2B4, RAD18, ZNF207, TMEM165, GGCX, TKT, KITLG, ANKRD54, SLC12A4, SDC4, MAGEB2, SMC3, ARF6, PIP5K1C, CAND1, CYFIP1, PTBP1, PLEKHA1,
RPL11, CLIC4, TOP1, TRIR, PSMC1, HARS1, PSMD2, EMB, CISD1, TM9SF3, TCAF1, VANGL1, TBCB, BAZ1A, NUMA1, HAT1, PLEC, PPP2R2A, MORF4L1, UBE2L5, ABCC4, NUB1, PTP4A2, CASK, TMPO,
KIAA0319L, MYO1B, BASP1, EIF4G1, DNAJC8, DUT, CHMP4BP1, AHNAK, WRNIP1, TASOR, RPL19, SRP14, MYSM1, MCM5, CAV1, EPHB4, PKP2, CSPG4, FLOT1, H3-3A, F11R, BTN2A3P, ACSL4, RLF, YBX3,
MAGEB1, PGK1, ANXA2, LDAF1, ANXA2P2, MID1IP1, MAGEB4, UBA1, HSD17B4, PCLAF, MDFIC, LAMTOR1, UBE2M, HSP90B2P, CHEK1, SLC6A9, MCM3, PTBP3, NR3C1, FLOT2, EFHD2, EPRS1, EGFR, PPP4C, ATP1B3,
PHIP, ABCC2, ZNF451, UIMC1, CD151, H1-4, MFAP3L, SRP9, AP1M1, AKR1C1, GEMIN6, FANCI, RFC1, MAP7D1, DAGLB, DAZAP2, RBM14-RBM4, RPL6, RPS15, FSCN1, PALS1, RHOD, MKI67, SEC22B, PRDX6,
OCRL, CDK2, UBB, CHMP4B, NXF3, RBX1, NUMB, H1-5, TRIM28, TPM4, IKBKG, GNG5B, ABCB6, PSMD7, MSN, RBM14, RDX, PSAP, SLC35B2, SCAMP3, HSP90B1, KCNN4, YWHAH, ENO1, AKR1C2,
SMAD4, PSMC3, ACTB, CDC42EP1, GNG11, EDNRB, CMIP, RRM1, RPL30, H3-5, LIMCH1, AARS1, RPL4, PI4K2A, TNPO1, MYO1C, ANO6, UBAP2L, UTP6, ITGB5, MSI2, DMD, UBE2D3, AKR1C3, TOP2A,
PARP10, SMARCE1, ITGB4, ATP7A, SLC30A1, HSP90AA1, SIK1, SLC7A2, CARHSP1, PPIL4, MYH9, GK5, GART, PHGDH, RPL9, UBXN7, SLC6A6, HIVEP1, PML, CCDC50, ASXL1, PLCB4, RPIA, SLC9A6, SLC22A5,
RPL10A, BET1, FANCD2, LASP1, CEP55, VAMP8, TMEM209, TUFM, MCM2, TPI1, CLTC, KCTD9, GLYR1, RPL7, HDGF, NADSYN1, GNA13, MORF4L2, TPP2, FLNB, SLC4A7, UCK2, PTGES2, CAVIN1, XRCC5,
GYS1, SLC2A1, NPLOC4, PSMC6, PSMC4, GNG5, SLC35C1, TXNIP, STEAP4, SLC7A11, PPM1G, AKR1C4, LTA4H, FASN, PPIA, ALDOC, ATP2C1, CAVIN3, KIF23, APLP2, H1-2, ERGIC2, CPSF2, HMGN2, SLC12A2,
KRT18, PLSCR1, ANKFY1, LRRC57, EXOC4, RAC1, MATR3, IQGAP1, PAICS, ABCC1, CDC42EP4, DDB1, SLC5A3, CUL5, CIB1, SLC20A1, HM13, SNAP23, AVEN, HSP90AA4P, XPO1, TMED9, SSBP1, CNN2, MCM7,
CUL1, ZXDC, MTHFD1, ERRFI1, UBFD1, PSMB1, NOP56, SBDS, MCM6, PSMC2, TMOD3, PRDX1, CDK1, ABCG2, LMBRD2, PKM, UGP2, CHMP1B, UBE2L3, BTN2A2, SLC3A2, SH3BP5L, BTN2A1

Set: PMC6233205-41467 2018 7185 MOESM5 ESM.xlsx-a Upregulated Sites-A List Of Significantly Up-Regulated Ubiquitin Sites P 0 05 Ratio Average 1 2 Ratios Were Normalized To Protein Expression Level
Study: PMC6233205
